Gene list: ONE58
Species: Homo sapiens
Database: Enrichr library DepMap CRISPR GeneDependency CellLines 2023
Set type: genes whose CRISPR knockout reduces the fitness of a cancer cell line
Resource: https://depmap.org/

Genes (496):
DOLPP1, VPS54, APEX2, CS, UVRAG, MRPS9, LIAS, MPRIP, C9orf78, MAPK14, UGP2, MED7, LST1, METTL15, MRPS28, ERCC6L, FGFR1, OST4, VPS26A, CERS2, IGLON5, SLC25A5, GOLGA6D, GFM1, CHTF8,
RCC1L, LEMD2, EMC2, PIAS1, NPEPPS, IER3IP1, MED19, SLC25A26, C19orf25, MRPL3, ATIC, TAPT1, PDCD6IP, MED24, PDCL, RHOA, NSMCE2, EMC6, TIGD3, FRS2, TUFM, YTHDF2, ZC3H13, HS2ST1, NSUN4,
BCAR3, DCPS, RPIA, CCDC6, LCE1B, PDCL3, TMX2, COA7, USP18, TEAD1, RPUSD4, QRSL1, VEZT, THAP7, MRPS17, NCOA4, COG7, SLC7A1, PRDX1, MRPS27, PPA2, MRM2, SEC11A, GPI, GJA3,
GOLGA8R, NFE2L3, SLC7A5, MATR3, YJEFN3, NSMCE4A, FBXO42, RIPK3, TRIO, MRPS15, LMNA, SFTPA1, KNTC1, AARS2, TSEN34, PTK2, ZC3H3, RGPD4, KCTD10, NUP35, CIRSR, MRPS2, MRPL11, BBLN, BAZ1B,
UBE2S, TM9SF3, GLRX5, IST1, SRRM2, CUL2, B4GALT7, SLC30A9, ORC2, AIFM1, ORC3, BCAP31, UFL1, TAF1D, UBE2H, FARS2, TEN1, EAF1, MRPL12, DNLZ, BARD1, RBSN, MRPL28, COX6C, KRABD5,
MMGT1, CACNB3, PALB2, COX4I1, SHMT2, TRMT61A, GFM2, MRPL50, POLR3D, ILK, GET4, RAB6A, PCNP, CSH2, MRPL24, ADRM1, ZNHIT1, TEAD3, UBE2V1, PMVK, NFE2L2, CAB39, ZBTB7A, KRAS, RSAD1,
UBA5, OR4C46, DAXX, TKT, COG2, RAB5C, ALG10B, KIF22, ITGAV, EMC1, CAD, NIBAN2, ZBTB39, MGAT1, AAAS, KDM8, FUBP1, UQCRB, ELAVL1, IMPDH2, SSBP1, CIT, MCMBP, SPAG5, CD2BP2,
LPAR1, NDUFV1, ITGB5, SEC62, DERL1, DHX35, GET1, TNPO1, EIF5AL1, STN1, DYNC1LI1, CTC1, NME2, UNC50, ALX3, VCL, TMEM41B, ADAT3, FCHO2, LCE3C, ALG8, RELA, INO80C, NDUFA13, BAP1,
DPH2, EXT1, COIL, CWC25, KRTAP5-1, SPNS1, NARS2, TAF13, LENG8, FAM168A, KATNB1, EXTL3, MBTPS2, ACSL3, PKN2, DPH5, DOLK, NR2C2AP, PARN, SPTSSA, FOSL1, MRPL18, WDR26, PARS2, MRPL46,
TEDC1, ATXN10, HSD17B12, WDR4, GOLGA6B, KRTAP5-3, TSC22D2, LSM12, MRPS33, NSMCE1, TM9SF2, CRYGD, CNN2, H2BC3, GANAB, XYLT2, KMT2D, ATAD5, PIK3CA, METTL1, VPS4A, ARPC2, UBAP2L, TOR2A, UBR5,
RGP1, DDX28, HNRNPA1L2, ACTR5, CNPY2, PSMG1, FERMT2, DARS2, NUTM2A, DPH1, C16orf90, SLC33A1, CHMP1A, B3GAT3, YAP1, FOXO3, BOLA3, RBFA, COG5, CTDNEP1, UBE4B, XRCC2, EXT2, NACA2, ITGB1,
GPATCH1, TEFM, ELOF1, GMNN, DPM3, RANBP3, MRPS26, COA6, PAN2, POC1A, SLC3A2, STARD7, ERAL1, MRPS6, LRRC37A3, INHBE, TLN1, VPS29, TNNT2, RPRD1B, GOLT1B, SSBP3, SLC31A1, PNISR, C18ORF21,
C16orf86, FBXO22, MSL1, ZNF236, MEN1, MEAF6, LRRC37B, POT1, ZSWIM8, NDST1, TRUB2, CCDC51, DLST, EFR3A, SEC23A, NUP58, EMC4, MON2, HCN2, GOLGA8N, MOGS, BICDL2, MRPL48, TMEM147, YIPF6,
DDX1, POM121, PFAS, LIG1, RANBP1, COA5, LGALS9, HEMK2, MRPL9, RBM15, BCS1L, MAEA, CYB5B, RHPN1, PGM3, CHTF18, CCDC47, GART, UFC1, SIVA1, SFTA2, PGLS, VKORC1L1, PGP, AOC3,
ZC3H10, TPRKB, ARHGAP29, C1D, ISCA1, DSCC1, USE1, BRD2, IBA57, ANAPC13, PDIA3, TMSB10, MRE11, SQSTM1, SURF4, CDK6, TRMT10C, UBB, VPS16, DHX30, WDR48, CHTOP, NXT1, SLC4A7, METTL17,
FLII, MTIF2, USP1, GGNBP2, MRPL15, ARF1, PTDSS1, SREBF1, HSD17B10, GLS, MIX23, CRK, WARS2, CAMLG, CHD8, ADAM11, MTHFD1, ADSS2, SMPD4, EGR2, ODR4, MRPL23, PDK2, PTBP1, JUN,
COG6, LARS2, RAD51B, MPHOSPH6, IGF1R, ALG6, TMEM165, GLRX, UFM1, NCKAP1, PRKRIP1, STEEP1, FPGS, PABIR1, B3GALT6, DPH6, ESCO2, PPP1CC, DNAJC13, TUBD1, G6PD, INTS15, ASH2L, PTCD1, INTS14,
COX5B, H2AC7, MAPKAP1, POLR1G, CROCC, EXOC4, STT3A, MRPL22, WWTR1, UBE2G2, RTTN, SLC39A9, EPOP, VPS52, GADD45GIP1, CNOT11, COASY, TRIR, RICTOR, ENO1, DICER1, HSF1, C1QBP, NDE1, COX6B1,
TGFBRAP1, PMM2, MRPL20, HEXIM1, KDSR, TWNK, ANKRD49, COX10, EIF4H, EARS2, PSME1, FURIN, SPRING1, TSLIG3B, SLC2A1, BMPR1A, PRAMEF20, TIPARP, FAF2, DRAP1, ADAT2, MIPEP, ARHGAP11A, PAXIP1, SLX9,
PTPN1, POLG, PITRM1, PRORP, UQCC1, RNF40, ACACA, SLC35B2, MRPS18B, ELMO2, TIMM17A, SCYL1, MLX, KIF14, MRPS7, MRPS25, TRMT6, AHCYL1, PNKP, RTRAF, TADA3
